GO term: regulation of translation
Species: Mus musculus
Database: Gene Ontology annotations
Description: Any process that modulates the frequency, rate or extent of the chemical reactions and pathways resulting in the formation of proteins by the translation of mRNA or circRNA.
Identifier: GO:0006417
Synonyms: regulation of protein anabolism; regulation of protein biosynthesis; regulation of protein formation; regulation of protein synthesis
Parent terms: is a post-transcriptional regulation of gene expression; is a regulation of protein metabolic process
Regulates: regulates translation
Child terms with annotated genes: regulation of translational initiation (106); regulation of translational elongation (14); regulation of translational termination (6); translational readthrough (7); translational attenuation (1); negative regulation of translation (180); regulation of translation by machinery localization (1); regulation of translation in response to stress (25); positive regulation of translation (174); regulation of mitochondrial translation (26); circadian regulation of translation (2); regulation of translation at synapse (15); regulation of cytoplasmic translation (46)
Aspect: biological process
Further genes annotated only to more specific terms: 330
Evidence codes: IBA biological aspect of ancestor; IDA direct assay; IEA electronic annotation; IEP expression pattern; IMP mutant phenotype; ISO sequence orthology; ISS sequence or structural similarity; TAS traceable author statement

Genes annotated directly (26):
- Aco1 (aconitase 1): acts upstream of or within, IMP (regulates translation; has input Fth1) PMID:14726953
- Aplp1 (amyloid beta precursor like protein 1): acts upstream of or within, IDA PMID:16314516
- App (amyloid beta precursor protein): acts upstream of or within, IDA PMID:16314516
- Cep112 (centrosomal protein 112): acts upstream of or within, IDA PMID:39349455; IMP PMID:39349455
- Cpeb1 (cytoplasmic polyadenylation element binding protein 1): acts upstream of or within, IDA (has input Sycp1) PMID:11702780; IDA (has input Sycp3) PMID:11702780 | involved in, IEA
- Ddx25 (DEAD box helicase 25): involved in, IDA PMID:16968703
- Dnajc1 (DnaJ heat shock protein family (Hsp40) member C1): acts upstream of or within, IDA PMID:12065409
- Eif2ak1 (eukaryotic translation initiation factor 2 alpha kinase 1): acts upstream of or within, IMP PMID:11726526
- Ifrd2 (interferon-related developmental regulator 2): acts upstream of or within, IMP (has input Dlk1) PMID:37603466
- Igf1 (insulin-like growth factor 1): involved in, ISO
- Ireb2 (iron responsive element binding protein 2): acts upstream of or within, IMP (regulates translation; has input Trf) PMID:14726953; IMP (regulates translation; has input Tfrc) PMID:14726953
- Mettl18 (methyltransferase like 18): involved in, ISS; IBA; IEA; ISO
- Mir1a-2 (microRNA 1a-2): acts upstream of or within, IDA PMID:19188439
- Nanos3 (nanos C2HC-type zinc finger 3): involved in, IEP PMID:18089289
- Nat10 (N-acetyltransferase 10): involved in, IEA; ISO
- Paip2 (polyadenylate-binding protein-interacting protein 2): acts upstream of or within, IMP (regulates translation) PMID:20739757; IMP (regulates translation; has input Akap4) PMID:22190698; IMP (regulates translation; has input Hk1) PMID:22190698
- Ppp1ca (protein phosphatase 1 catalytic subunit alpha): acts upstream of or within, TAS PMID:7736790
- Pum2 (pumilio RNA-binding family member 2): involved in, ISO
- Qtman (queuosine-tRNA mannosyltransferase): involved in, ISS; IBA; ISO
- Rbm3 (RNA binding motif (RNP1, RRM) protein 3): involved in, IDA PMID:15684048; IBA; IEA
- Rbm4b (RNA binding motif protein 4B): involved in, IDA PMID:17264215; IEA
- Rpl38 (ribosomal protein L38): acts upstream of or within, IMP PMID:21529712
- Rplp1 (ribosomal protein lateral stalk subunit P1): acts upstream of or within, IMP PMID:24959908 | involved in, IEA
- S100a9 (S100 calcium binding protein A9 (calgranulin B)): involved in, IMP PMID:25417112
- Tyms (thymidylate synthase): involved in, ISO
- Zfp36l1 (zinc finger protein 36, C3H type-like 1): acts upstream of or within, IMP PMID:17013884

Genes annotated directly: involved in, IEA (15):
Neurl1a, Igf2bp1, Aire, Fmr1, Rpl10, Boll, Igf2bp3, Cpeb3, Cpeb4, Cpeb2, Rplp1rt, Fxr2, Rbm4, Fxr1, Igf2bp2

Genes annotated directly: involved in, IBA (7):
Pum3, Mrpl1, Mrpl4, Cyfip1, Msi2, Gcn1, Msi1

Genes annotated directly: involved in, ISS; IEA; ISO (6):
Alkbh5, Eif2a, Eif4e, Foxo3, Mapkapk5, Qtgal

Genes annotated directly: involved in, ISS; ISO (4):
Tcof1, Nolc1, Dus3l, Gemin5

Complexes and other annotated entities (6):
- 28S mitochondrial small ribosomal subunit: involved in, IEA
- 39S mitochondrial large ribosomal subunit: involved in, IEA
- 40S cytosolic small ribosomal subunit: involved in, IEA
- 60S cytosolic large ribosomal subunit: involved in, IEA
- 60S cytosolic large ribosomal subunit, striated muscle variant: involved in, IEA
- 60S cytosolic large ribosomal subunit, testis-specific variant: involved in, IEA
